Relations of Homo sapiens NOTCH2NLC in curated interaction databases, through Pathway Commons

NOTCH2NLC interacts with ADAM12 (IntAct) [PMID 32296183]; ADAMTSL4 (IntAct) [PMID 32296183]; AGXT (IntAct) [PMID 32296183]; ALDH16A1 (IntAct) [PMID 32296183]; ALPP (IntAct) [PMID 32296183]; AQP1 (IntAct) [PMID 32296183]; ATG9A (IntAct) [PMID 32296183]; ATP5F1D (IntAct) [PMID 32296183]; BCAM (IntAct) [PMID 32296183]; BMP7 (IntAct) [PMID 32296183]; BRME1 (IntAct) [PMID 32296183]; CARHSP1 (IntAct) [PMID 32296183]; CATSPER1 (IntAct) [PMID 32296183]; CCER1 (IntAct) [PMID 32296183]; CD164 (IntAct) [PMID 32296183]; CELF5 (IntAct) [PMID 32296183]; CERK (IntAct) [PMID 32296183]; CHCHD3 (IntAct) [PMID 32296183]; CHIC2 (IntAct) [PMID 32296183]; CHRD (IntAct) [PMID 32296183]; CHRNG (IntAct) [PMID 32296183]; CNNM3 (IntAct) [PMID 32296183]; COL8A1 (IntAct) [PMID 32296183]; CREB5 (IntAct) [PMID 32296183]; CRH (IntAct) [PMID 32296183].
NOTCH2NLC interacts with CRY2 (IntAct) [PMID 32296183]; CST2 (IntAct) [PMID 32296183]; CST9L (IntAct) [PMID 32296183]; CTNNBIP1 (IntAct) [PMID 32296183]; CTSZ (IntAct) [PMID 32296183]; CYP21A2 (IntAct) [PMID 32296183]; CYSRT1 (IntAct) [PMID 32296183]; DAGLB (IntAct) [PMID 32296183]; DALRD3 (IntAct) [PMID 32296183]; DBH (IntAct) [PMID 32296183]; DGKQ (IntAct) [PMID 32296183]; DHRS1 (IntAct) [PMID 32296183]; DMRT3 (IntAct) [PMID 32296183]; DOCK2 (IntAct) [PMID 32296183]; DRD5 (IntAct) [PMID 32296183]; EMC7 (IntAct) [PMID 32296183]; F10 (IntAct) [PMID 32296183]; FADS2 (IntAct) [PMID 32296183]; FAM221A (IntAct) [PMID 32296183]; FAM90A1 (IntAct) [PMID 32296183]; FBXW5 (IntAct) [PMID 32296183]; FRS3 (IntAct) [PMID 32296183]; FTHL17 (IntAct) [PMID 32296183]; FZD10 (IntAct) [PMID 32296183]; GARIN6 (IntAct) [PMID 32296183].
NOTCH2NLC interacts with GLP1R (IntAct) [PMID 32296183]; GLYAT (IntAct) [PMID 32296183]; GNE (IntAct) [PMID 32296183]; GSTP1 (IntAct) [PMID 32296183]; HAPLN2 (IntAct) [PMID 32296183]; HBA1 (IntAct) [PMID 32296183]; HBA2 (IntAct) [PMID 32296183]; HBZ (IntAct) [PMID 32296183]; HCK (IntAct) [PMID 32296183]; HHEX (IntAct) [PMID 32296183]; HOXA1 (IntAct) [PMID 32296183]; HOXB9 (IntAct) [PMID 32296183]; HOXC8 (IntAct) [PMID 32296183]; HPCAL1 (IntAct) [PMID 32296183]; HSPA12B (IntAct) [PMID 32296183]; ICAM4 (IntAct) [PMID 32296183]; IL10 (IntAct) [PMID 32296183]; INO80B (IntAct) [PMID 32296183]; INS (IntAct) [PMID 32296183]; ITGB2 (IntAct) [PMID 32296183]; ITGB4 (IntAct) [PMID 32296183]; ITGB5 (IntAct) [PMID 32296183]; JOSD1 (IntAct) [PMID 32296183]; KCNS2 (IntAct) [PMID 32296183]; KCTD15 (IntAct) [PMID 32296183].
NOTCH2NLC interacts with KLHL38 (IntAct) [PMID 32296183]; KLK8 (IntAct) [PMID 32296183]; KPRP (IntAct) [PMID 32296183]; KRT83 (IntAct) [PMID 32296183]; KRTAP10-10 (IntAct) [PMID 32296183]; KRTAP10-5 (IntAct) [PMID 32296183]; KRTAP10-8 (IntAct) [PMID 32296183]; KRTAP10-9 (IntAct) [PMID 32296183]; KRTAP12-1 (IntAct) [PMID 32296183]; KRTAP12-2 (IntAct) [PMID 32296183]; KRTAP12-3 (IntAct) [PMID 32296183]; KRTAP12-4 (IntAct) [PMID 32296183]; KRTAP13-2 (IntAct) [PMID 32296183]; KRTAP13-3 (IntAct) [PMID 32296183]; KRTAP13-4 (IntAct) [PMID 32296183]; KRTAP2-4 (IntAct) [PMID 32296183]; KRTAP26-1 (IntAct) [PMID 32296183]; KRTAP4-11 (IntAct) [PMID 32296183]; KRTAP4-2 (IntAct) [PMID 32296183]; KRTAP4-4 (IntAct) [PMID 32296183]; KRTAP4-5 (IntAct) [PMID 32296183]; KRTAP5-11 (IntAct) [PMID 32296183]; KRTAP5-3 (IntAct) [PMID 32296183]; KRTAP5-4 (IntAct) [PMID 32296183]; KRTAP5-6 (IntAct) [PMID 32296183].
NOTCH2NLC interacts with KRTAP5-9 (IntAct) [PMID 32296183]; KRTAP9-2 (IntAct) [PMID 32296183]; KRTAP9-3 (IntAct) [PMID 32296183]; KRTAP9-8 (IntAct) [PMID 32296183]; LCE1A (IntAct) [PMID 32296183]; LCE1B (IntAct) [PMID 32296183]; LCE1D (IntAct) [PMID 32296183]; LCE1E (IntAct) [PMID 32296183]; LCE1F (IntAct) [PMID 32296183]; LCE2B (IntAct) [PMID 32296183]; LCE2C (IntAct) [PMID 32296183]; LCE2D (IntAct) [PMID 32296183]; LCE3A (IntAct) [PMID 32296183]; LCE3C (IntAct) [PMID 32296183]; LCE3D (IntAct) [PMID 32296183]; LCE3E (IntAct) [PMID 32296183]; LCE4A (IntAct) [PMID 32296183]; LCE5A (IntAct) [PMID 32296183]; LMNTD2 (IntAct) [PMID 32296183]; LNX1 (IntAct) [PMID 32296183]; LRFN4 (IntAct) [PMID 32296183]; LYVE1 (IntAct) [PMID 32296183]; MACO1 (IntAct) [PMID 32296183]; MAPKBP1 (IntAct) [PMID 32296183]; MELTF (IntAct) [PMID 32296183].
NOTCH2NLC interacts with MFSD13A (IntAct) [PMID 32296183]; MOS (IntAct) [PMID 32296183]; MRGBP (IntAct) [PMID 32296183]; MRPL40 (IntAct) [PMID 32296183]; MTA1 (IntAct) [PMID 32296183]; MXD3 (IntAct) [PMID 32296183]; MXI1 (IntAct) [PMID 32296183]; MYPOP (IntAct) [PMID 32296183]; NECTIN2 (IntAct) [PMID 32296183]; NECTIN3 (IntAct) [PMID 32296183]; NEDD9 (IntAct) [PMID 32296183]; NMU (IntAct) [PMID 32296183]; NPDC1 (IntAct) [PMID 32296183]; NR1D2 (IntAct) [PMID 32296183]; NTM (IntAct) [PMID 32296183]; NTN4 (IntAct) [PMID 32296183]; OLFM2 (IntAct) [PMID 32296183]; OTX1 (IntAct) [PMID 32296183]; P2RX4 (IntAct) [PMID 32296183]; P2RX7 (IntAct) [PMID 32296183]; P2RY6 (IntAct) [PMID 32296183]; PCSK5 (IntAct) [PMID 32296183]; PGAP6 (IntAct) [PMID 32296183]; PIGS (IntAct) [PMID 32296183]; PLEKHN1 (IntAct) [PMID 32296183].
NOTCH2NLC interacts with PRF1 (IntAct) [PMID 32296183]; PRR35 (IntAct) [PMID 32296183]; PSMA1 (IntAct) [PMID 32296183]; PTK7 (IntAct) [PMID 32296183]; PTPMT1 (IntAct) [PMID 32296183]; PVR (IntAct) [PMID 32296183]; R3HDM2 (IntAct) [PMID 32296183]; RAB3IL1 (IntAct) [PMID 32296183]; RAMP3 (IntAct) [PMID 32296183]; RASD1 (IntAct) [PMID 32296183]; RPS19BP1 (IntAct) [PMID 32296183]; RTN4RL1 (IntAct) [PMID 32296183]; SCNM1 (IntAct) [PMID 32296183]; SEMA3B (IntAct) [PMID 32296183]; SEMA4C (IntAct) [PMID 32296183]; SHFL (IntAct) [PMID 32296183]; SLC22A5 (IntAct) [PMID 32296183]; SLC23A1 (IntAct) [PMID 32296183]; SLC43A2 (IntAct) [PMID 32296183]; SLC5A5 (IntAct) [PMID 32296183]; SLC6A20 (IntAct) [PMID 32296183]; SMCP (IntAct) [PMID 32296183]; SPATA24 (IntAct) [PMID 32296183]; SPATA8 (IntAct) [PMID 32296183]; SPG7 (IntAct) [PMID 32296183].
NOTCH2NLC interacts with SPPL2C (IntAct) [PMID 32296183]; SPRY1 (IntAct) [PMID 32296183]; STAC (IntAct) [PMID 32296183]; STK16 (IntAct) [PMID 32296183]; TAPBPL (IntAct) [PMID 32296183]; TCAF1 (IntAct) [PMID 32296183]; THAP7 (IntAct) [PMID 32296183]; TLE5 (IntAct) [PMID 32296183]; TMEFF2 (IntAct) [PMID 32296183]; TMEM150A (IntAct) [PMID 32296183]; TMEM276 (IntAct) [PMID 32296183]; TNIP3 (IntAct) [PMID 32296183]; TNS2 (IntAct) [PMID 32296183]; TRAPPC14 (IntAct) [PMID 32296183]; TRIM42 (IntAct) [PMID 32296183]; TROAP (IntAct) [PMID 32296183]; TSPAN4 (IntAct) [PMID 32296183]; TTPA (IntAct) [PMID 32296183]; UTP23 (IntAct) [PMID 32296183]; UXT (IntAct) [PMID 32296183]; VASN (IntAct) [PMID 32296183]; WDR25 (IntAct) [PMID 32296183]; ZDHHC1 (IntAct) [PMID 32296183]; ZNF124 (IntAct) [PMID 32296183]; ZNF319 (IntAct) [PMID 32296183].
NOTCH2NLC interacts with ZNF330 (IntAct) [PMID 32296183]; ZNF408 (IntAct) [PMID 32296183]; ZNF414 (IntAct) [PMID 32296183]; ZNF417 (IntAct) [PMID 32296183]; ZNF440 (IntAct) [PMID 32296183]; ZNF446 (IntAct) [PMID 32296183]; ZNF497 (IntAct) [PMID 32296183]; ZNF580 (IntAct) [PMID 32296183]; ZNF581 (IntAct) [PMID 32296183]; ZNF587 (IntAct) [PMID 32296183]; ZNF648 (IntAct) [PMID 32296183]; ZNF672 (IntAct) [PMID 32296183]; ZNF786 (IntAct) [PMID 32296183]; ZNF837 (IntAct) [PMID 32296183].